# abnormal fetal ductus arteriosus morphology

Organism: Mus musculus (genes given as human orthologs)
Source: Harmonizome dataset MPO Gene-Phenotype Associations
Set type: phenotype
Association: gene-phenotype associations from phenotyping studies of knockout mice
Measurement: association by various assays depending on phenotype

any structural anomaly of the fetal vessel that connects the left pulmonary artery with the descending aorta; the ductus arteriosus normally regresses into a fibrous cord, the ligamentum arteriousum after birth (Mammalian Phenotype Ontology, MP_0010564)

Genes (16):
- EDNRA (endothelin receptor type A)
- TFAP2B (transcription factor AP-2 beta)
- HPGD (15-hydroxyprostaglandin dehydrogenase)
- PRRX1 (paired related homeobox 1)
- GPC3 (glypican 3)
- NTF3 (neurotrophin 3)
- TBC1D32 (TBC1 domain family member 32)
- SMARCA4 (SWI/SNF related BAF chromatin remodeling complex subunit ATPase 4)
- RIPPLY3 (ripply transcriptional repressor 3)
- PTGER4 (prostaglandin E receptor 4)
- CACNA1C (calcium voltage-gated channel subunit alpha1 C)
- PLXND1 (plexin D1)
- FOXC1 (forkhead box C1)
- PCSK5 (proprotein convertase subtilisin/kexin type 5)
- PTGS2 (prostaglandin-endoperoxide synthase 2)
- SLCO2A1 (solute carrier organic anion transporter family member 2A1)

Link: http://www.informatics.jax.org/searches/Phat.cgi?id=MP:0010564
